iModulon: CovR-1 iModulon
Species: Streptococcus pyogenes
Database: iModulonDB, dataset modulome
Regulator: CovR
Category: Uncharacterized
Overlap with the known regulon: precision 70%, recall 5%
Method: independent component analysis of an RNA expression compendium
Expression variance explained: 0.82%

Member genes:
- SP5448_00870: N-acetylglucosamine-1-phosphate uridyltransferase [Function unknown]
- SP5448_00875: NAD glycohydrolase inhibitor [Function unknown]
- slo (SP5448_00880): alveolysin [Cell wall/membrane/envelope biogenesis]
- SP5448_00900: hypothetical protein [Function unknown]
- SP5448_02470: streptodornase [Nucleotide transport and metabolism]
- SP5448_02515: esterase [Lipid transport and metabolism]
- eae (SP5448_03690): tail protein [Cell motility]
- SP5448_03750: membrane protein [Function unknown]
- SP5448_03755: DNAse [Nucleotide transport and metabolism]
- SP5448_03880: hypothetical protein [Function unknown]
- SP5448_03885: hypothetical protein [Defense mechanisms]
- SP5448_03890: peptidase S11 [Defense mechanisms]
- SP5448_04445: hypothetical protein [Function unknown]
- SP5448_04720: hypothetical protein [Cell motility]
- ndk_3 (SP5448_06210): nucleoside diphosphate kinase [Nucleotide transport and metabolism]
- SP5448_06225: exosortase [Function unknown]
- SP5448_06230: transposase [Replication, recombination and repair]
- pdxH (SP5448_06295): hypothetical protein [Function unknown]
- SP5448_06300: cell surface protein [Cell wall/membrane/envelope biogenesis]
- sagD (SP5448_06725): streptolysin associated protein SagD [Function unknown]
- sagC (SP5448_06730): streptolysin associated protein SagC [Function unknown]
- sagB (SP5448_06735): streptolysin associated protein SagB [Energy production and conversion]
- yceD (SP5448_08100): DNA-binding protein [Transcription]
- ska (SP5448_08565): kinase [Function unknown]
- SP5448_08580: hypothetical protein [Function unknown]
- SP5448_08645: exotoxin Z [Function unknown]
- appA_2 (SP5448_08655): nickel ABC transporter substrate-binding protein [Amino acid transport and metabolism]
- gsiC (SP5448_08660): ABC transporter permease [Inorganic ion transport and metabolism]
- dppC (SP5448_08665): peptide ABC transporter permease [Inorganic ion transport and metabolism]
- oppD_2 (SP5448_08670): ATPase [Function unknown]
- gsiA_7 (SP5448_08675): nickel ABC transporter ATP-binding protein [Function unknown]
- SP5448_08710: cell surface protein [Function unknown]
- prtP_2 (SP5448_08715): peptidase C5 [Posttranslational modification, protein turnover, chaperones]
- sic1.01 (SP5448_08725): lysis inhibitor protein [Function unknown]
- mga (SP5448_08735): M protein trans-acting positive regulator [Transcription]
- SP5448_08785: hypothetical protein [Function unknown]
- Z012_04635 (SP5448_08910): MutR family transcriptional regulator [Transcription]
